Organism: Xenopus tropicalis
Source: Alliance of Genome Resources disease annotations
Evidence codes: IEA electronic annotation

Associated genes (1):
- gdf5 (growth differentiation factor 5): implicated via orthology, IEA based on GDF5 (Hsa), Gdf5 (Mmu)

Disease: acromesomelic dysplasia, Grebe type
An acromesomelic dysplasia that has material basis in homozygous or compound heterozygous mutation in the CDMP1 gene on chromosome 20q11.
Identifier: DOID:0080052
Synonyms: acromesomelic dysplasia 2A; AMD2A; AMDG; Brazilian achondrogenesis; chondrodysplasia, Grebe type; Grebe chondrodysplasia
Parent terms: is a autosomal recessive disease; is a acromesomelic dysplasia; is a Musculoskeletal Abnormalities
